Organism: Saccharomyces cerevisiae S288C
Source: Saccharomyces Genome Database phenotype annotations

Genes whose perturbation gives this phenotype (117):
- HUR1 (Hur1p): null, systematic mutation set PMID:22902726
- OPI9 (Dubious open reading frame; unlikely to encode a functional protein, based on available experimental and comparative sequence data; partially overlaps the verified ORF VRP1/YLR337C): null, systematic mutation set PMID:22902726
- TAF14 (TATA-binding protein-associated factor TAF14): null, systematic mutation set PMID:22902726
- SAC1 (phosphatidylinositol-3-phosphatase SAC1): null, systematic mutation set PMID:22902726
- SIT4 (type 2A-related serine/threonine-protein phosphatase SIT4): null, systematic mutation set PMID:22902726
- DOA1 (Doa1p): null, systematic mutation set PMID:22902726
- STP22 (ubiquitin-binding ESCRT-I subunit protein STP22): null, systematic mutation set PMID:22902726
- PEP3 (tethering complex subunit PEP3): null, systematic mutation set PMID:22902726
- VPS4 (AAA family ATPase VPS4): null, systematic mutation set PMID:22902726
- MRPL17 (mitochondrial 54S ribosomal protein mL46 MRPL17): null, systematic mutation set PMID:22902726
- SLA1 (cytoskeletal protein-binding protein SLA1): null, systematic mutation set PMID:22902726
- TRP5 (tryptophan synthase TRP5): null, systematic mutation set PMID:22902726
- VMA7 (H(+)-transporting V1 sector ATPase subunit F): null, systematic mutation set PMID:22902726
- GCV3 (glycine decarboxylase subunit H): null, systematic mutation set PMID:22902726
- RVS161 (amphiphysin-like protein RVS161): null, systematic mutation set PMID:22902726
- VPH2 (Vph2p): null, systematic mutation set PMID:22902726
- SNF7 (ESCRT-III subunit protein SNF7): null, systematic mutation set PMID:22902726
- SWS2 (mitochondrial 37S ribosomal protein uS13m SWS2): null, systematic mutation set PMID:22902726
- NAT3 (peptide alpha-N-acetyltransferase complex B subunit NAT3): null, systematic mutation set PMID:22902726
- TPS2 (trehalose-phosphatase TPS2): null, systematic mutation set PMID:22902726
- GON7 (chromatin DNA-binding EKC/KEOPS complex subunit GON7): null, systematic mutation set PMID:22902726
- SPT10 (Spt10p): null, systematic mutation set PMID:22902726
- MRE11 (MRX complex nuclease subunit): null, systematic mutation set PMID:22902726
- BRE5 (Bre5p): null, systematic mutation set PMID:22902726
- SPT4 (transcription elongation factor SPT4): null, systematic mutation set PMID:22902726
- REF2 (RNA-processing protein REF2): null, systematic mutation set PMID:22902726
- HOM2 (aspartate-semialdehyde dehydrogenase): null, systematic mutation set PMID:22902726
- DST1 (transcription elongation factor DST1): null, systematic mutation set PMID:22902726
- GCR2 (Gcr2p): null, systematic mutation set PMID:22902726
- SLA2 (Sla2p): null, systematic mutation set PMID:22902726
- TPD3 (protein phosphatase 2A structural subunit TPD3): null, systematic mutation set PMID:22902726
- URE2 (glutathione peroxidase): null, systematic mutation set PMID:22902726
- ORM1 (sphingolipid homeostasis protein ORM1): null, systematic mutation set PMID:22902726
- TDH3 (glyceraldehyde-3-phosphate dehydrogenase (phosphorylating) TDH3): null, systematic mutation set PMID:22902726
- LSM1 (Lsm1p): null, systematic mutation set PMID:22902726
- ATG14 (Atg14p): null, systematic mutation set PMID:22902726
- RPB9 (DNA-directed RNA polymerase II core subunit RPB9): null, systematic mutation set PMID:22902726
- SRB5 (Srb5p): null, systematic mutation set PMID:22902726
- IES2 (Ies2p): null, systematic mutation set PMID:22902726
- RPS27B (40S ribosomal protein eS27 RPS27B): null, systematic mutation set PMID:22902726
- VMA22 (Vma22p): null, systematic mutation set PMID:22902726
- VPS27 (ESCRT-0 subunit protein VPS27): null, systematic mutation set PMID:22902726
- CHO1 (CDP-diacylglycerol-serine O-phosphatidyltransferase): null, systematic mutation set PMID:22902726
- RPB4 (DNA-directed RNA polymerase II subunit RPB4): null, systematic mutation set PMID:22902726
- YNL140C (uncharacterized protein): null, systematic mutation set PMID:22902726
- NUP84 (Nup84p): null, systematic mutation set PMID:22902726
- PEP5 (tethering complex subunit PEP5): null, systematic mutation set PMID:22902726
- POP2 (CCR4-NOT core DEDD family RNase subunit POP2): null, systematic mutation set PMID:22902726
- YEL045C: null, systematic mutation set PMID:22902726
- HOM3 (aspartate kinase): null, systematic mutation set PMID:22902726
- VPS15 (ubiquitin-binding serine/threonine protein kinase VPS15): null, systematic mutation set PMID:22902726
- HOG1 (mitogen-activated protein kinase HOG1): null, classical genetics PMID:22902726; null, systematic mutation set PMID:22902726
- YJL120W: null, systematic mutation set PMID:22902726
- GCR1 (transcription regulator GCR1): null, systematic mutation set PMID:22902726
- VPS1 (dynamin-like GTPase VPS1): null, systematic mutation set PMID:22902726
- LTE1 (mitotic regulator LTE1): null, systematic mutation set PMID:22902726
- ATP1 (F1F0 ATP synthase subunit alpha): null, systematic mutation set PMID:22902726
- SNF8 (ESCRT-II subunit protein SNF8): null, systematic mutation set PMID:22902726
- SOD1 (superoxide dismutase SOD1): null, systematic mutation set PMID:22902726
- YNG2 (histone acetyltransferase YNG2): null, systematic mutation set PMID:22902726
- TAL1 (sedoheptulose-7-phosphate:D-glyceraldehyde-3-phosphate transaldolase TAL1): null, systematic mutation set PMID:22902726
- VPS21 (Rab family GTPase VPS21): null, systematic mutation set PMID:22902726
- VPS28 (ESCRT-I subunit protein VPS28): null, systematic mutation set PMID:22902726
- ERG4 (delta(24(24(1)))-sterol reductase): null, systematic mutation set PMID:22902726
- MOT2 (CCR4-NOT core ubiquitin-protein ligase subunit MOT2): null, systematic mutation set PMID:22902726
- RAD50 (MRX complex DNA-binding subunit): null, systematic mutation set PMID:22902726
- LPD1 (dihydrolipoyl dehydrogenase): null, systematic mutation set PMID:22902726
- DRS2 (aminophospholipid-translocating P4-type ATPase DRS2): null, systematic mutation set PMID:22902726
- YCL007C: null, systematic mutation set PMID:22902726
- DOA4 (ubiquitin-specific protease DOA4): null, systematic mutation set PMID:22902726
- PFK26 (6-phosphofructo-2-kinase): null, systematic mutation set PMID:22902726
- CCR4 (CCR4-NOT core exoribonuclease subunit CCR4): null, systematic mutation set PMID:22902726
- NAM7 (ATP-dependent RNA helicase NAM7): null, systematic mutation set PMID:22902726
- BUD25 (Bud25p): null, systematic mutation set PMID:22902726
- STO1 (Sto1p): null, systematic mutation set PMID:22902726
- VPS24 (ESCRT-III subunit protein VPS24): null, systematic mutation set PMID:22902726
- SEM1 (proteasome regulatory particle lid subunit SEM1): null, systematic mutation set PMID:22902726
- SLH1 (RNA helicase): null, systematic mutation set PMID:22902726
- SFP1 (zinc-coordinating transcription factor SFP1): null, systematic mutation set PMID:22902726
- CTR9 (Ctr9p): null, systematic mutation set PMID:22902726
- SHP1 (protein phosphatase regulator SHP1): null, systematic mutation set PMID:22902726
- UPF3 (Upf3p): null, systematic mutation set PMID:22902726
- SAC3 (Sac3p): null, systematic mutation set PMID:22902726
- MNN11 (alpha-1,6-mannosyltransferase): null, systematic mutation set PMID:22902726
- YGL042C: null, systematic mutation set PMID:22902726
- RSM22 (tRNA methyltransferase RSM22): null, systematic mutation set PMID:22902726
- MED2 (Med2p): null, systematic mutation set PMID:22902726
- DAL81 (Dal81p): null, systematic mutation set PMID:22902726
- SPT20 (Spt20p): null, systematic mutation set PMID:22902726
- BRO1 (Bro1p): null, systematic mutation set PMID:22902726
- DEP1 (Rpd3L histone deacetylase complex subunit DEP1): null, systematic mutation set PMID:22902726
- VPS36 (ESCRT-II subunit protein VPS36): null, systematic mutation set PMID:22902726
- CHC1 (clathrin heavy chain): null, systematic mutation set PMID:22902726
- ARP8 (Arp8p): null, systematic mutation set PMID:22902726
- SNF5 (Snf5p): null, systematic mutation set PMID:22902726
- CLC1 (clathrin light chain CLC1): null, systematic mutation set PMID:22902726
- UPA1 (putative methyltransferase): null, systematic mutation set PMID:22902726
- MBF1 (multiprotein-bridging factor 1): null, systematic mutation set PMID:22902726
- LSM7 (Sm-like protein LSM7): null, systematic mutation set PMID:22902726
- VPS45 (Vps45p): null, systematic mutation set PMID:22902726
- RBP95 (RNA-binding ribosome assembly factor RBP95): null, systematic mutation set PMID:22902726
- SPC72 (gamma-tubulin complex subunit SPC72): null, systematic mutation set PMID:22902726
- NUP170 (Nup170p): null, systematic mutation set PMID:22902726
- OCH1 (initiation-specific alpha-1,6-mannosyltransferase): null, systematic mutation set PMID:22902726
- ERG5 (C-22 sterol desaturase): null, systematic mutation set PMID:22902726
- ROX3 (Rox3p): null, systematic mutation set PMID:22902726
- YGR064W: null, systematic mutation set PMID:22902726
- PBS2 (mitogen-activated protein kinase kinase PBS2): null, classical genetics PMID:22902726; null, systematic mutation set PMID:22902726
- CIK1 (Cik1p): null, systematic mutation set PMID:22902726
- TPS1 (alpha,alpha-trehalose-phosphate synthase (UDP-forming) TPS1): null, systematic mutation set PMID:22902726
- RPA34 (DNA-directed RNA polymerase I subunit RPA34): null, systematic mutation set PMID:22902726
- VPS8 (CORVET complex membrane-binding subunit VPS8): null, systematic mutation set PMID:22902726
- VPS34 (phosphatidylinositol 3-kinase VPS34): null, systematic mutation set PMID:22902726
- ARC18 (Arc18p): null, systematic mutation set PMID:22902726
- CDC40 (Cdc40p): null, systematic mutation set PMID:22902726
- THR4 (threonine synthase THR4): null, systematic mutation set PMID:22902726
- RPE1 (ribulose-phosphate 3-epimerase RPE1): null, systematic mutation set PMID:22902726

Phenotype: acid pH resistance: decreased (boric acid)
Parent terms: is a acid pH resistance: decreased
